GAD Gene-Disease Associations
Organism: Homo sapiens
Source: Harmonizome
Gene-disease associations curated from genetic association studies

F2, F5 (death, sudden; pulmonary embolism; venous thrombosis; disease cluster belonging to disease group unknown (Genetic Association Database))
NOS3, VEGFA (retinopathy, diabetic; macular edema; disease cluster belonging to disease group unknown (Genetic Association Database))
GP1BA (apoplexy; diabetes mellitus; hypercholesterolemia; hyperhomocysteinemia; hypertension; myocardial infarction; stroke; thrombophilia; disease cluster belonging to disease group unknown (Genetic Association Database))
JAK2 (primary myelofibrosis; recurrence; disease cluster belonging to disease group unknown (Genetic Association Database))
FCER1A, IL13, RAD50 (serum ige levels; disease cluster belonging to disease group immune (Genetic Association Database))
MLH1, MSH2 (stomach cancer; pancreatic cancer; fallopian cancer; disease cluster belonging to disease group cancer (Genetic Association Database))
ACE (cardiovascular diseases; cushing syndrome; disease cluster belonging to disease group cardiovascular (Genetic Association Database))
NOTCH3 (cerebral infarct; cerebral arteriopathy; disease cluster belonging to disease group cardiovascular (Genetic Association Database))
MTHFR, TGFB3 (cleft lip; cleft palate; syndrome; disease cluster belonging to disease group developmental (Genetic Association Database))
NR3C1 (insulin; lipids; glucose; cortisol; anthropometric parameters; disease cluster belonging to disease group metabolic (Genetic Association Database))
PON1 (alzheimer's disease; atherosclerosis, coronary; disease cluster belonging to disease group neurological (Genetic Association Database))
CAPN10 (reduced muscle mrna levels and insulin resistance; disease cluster belonging to disease group other (Genetic Association Database))
ACE, APOE, LPL (diabetes mellitus, insulin-dependent; diabetes mellitus, type 1; diabetic nephropathies; diabetic nephropathy; insulin resistance; disease cluster belonging to disease group immune (Genetic Association Database))
IL1B, IL1RN, IL2 (duodenal ulcer; stomach neoplasms; stomach ulcer; disease cluster belonging to disease group cancer (Genetic Association Database))
CEL (alcoholism; pancreatitis; pancreatitis, alcoholic; disease cluster belonging to disease group chemdependency (Genetic Association Database))
ADRB2, ADRB3 (sleep disorders; body mass; blood pressure, arterial; disease cluster belonging to disease group unknown (Genetic Association Database))
CYP11B2 (heart failure; ventricular remodeling; disease cluster belonging to disease group cardiovascular (Genetic Association Database))
PPARG (fasting insulin level; disease cluster belonging to disease group metabolic (Genetic Association Database))
IL6 (leukomalacia, periventricular; mental retardation; disease cluster belonging to disease group unknown (Genetic Association Database))
MBL2 (chlamydia infections)
CHIT1 (hypersensitivity; tuberculosis; disease cluster belonging to disease group immune (Genetic Association Database))
ARMS2 (choroid diseases; peripheral vascular diseases; vitreous hemorrhage; disease cluster belonging to disease group unknown (Genetic Association Database))
ABCA4, COL2A1 (toxoplasmosis, congenital; disease cluster belonging to disease group infection (Genetic Association Database))
F2, F5 (recurrence; thrombophilia; venous thromboembolism; disease cluster belonging to disease group cardiovascular (Genetic Association Database))
ADRB1, ADRB2, ADRB3 (cardiomyopathy; heart failure; disease cluster belonging to disease group cardiovascular (Genetic Association Database))
APOA4, APOE, CETP, HMGCL, SCARB1 (cholesterol, hdl; cholesterol, ldl; lathosterol; disease cluster belonging to disease group metabolic (Genetic Association Database))
GP1BA, ITGB3 (resistance in vitro to low-dose aspirin; disease cluster belonging to disease group other (Genetic Association Database))
ACADM (deficiency diseases)
F12, PROS1 (protein s deficiency; venous thrombosis; disease cluster belonging to disease group unknown (Genetic Association Database))
IRS1, LEPR, MT-ND3, UCP2 (breast neoplasms; endometrial neoplasms; glucose intolerance; insulin resistance; disease cluster belonging to disease group cancer (Genetic Association Database))
